Relations of Homo sapiens LINC00905 in MSigDB transcription factor motif sets, through Pathway Commons

LINC00905 has its expression controlled by NR6A1; TCF3; ZEB1.